hepatic vein
Danio rerio, ZFIN single-gene phenotypes, by affected structure or process

Vein that carries blood away from the liver.

Identifier: ZFA:0000670
Synonyms: hepatic veins
Parent terms: is a anatomical entity; is a vein; part of liver
Aspect: zebrafish anatomy

Genes whose perturbation gives this phenotype (1):
- abcc12 (ATP binding cassette subfamily C member 12): (blood circulation disrupted) abcc12<ci203/ci203>; s843Tg; sd2Tg ZDB-PUB-210328-3
